Set: site of double-strand break (GO:0035861)
Species: Drosophila melanogaster
Database: FlyEnrichr library GO Cellular Component 2018
Set type: genes annotated to a Gene Ontology cellular component

Genes (9):
- rad50 (rad50)
- PolH (DNA polymerase eta)
- CG5543 (uncharacterized protein)
- mre11 (meiotic recombination 11)
- CG6171 (uncharacterized protein)
- His2Av (Histone H2A variant)
- RPA3 (Replication protein A3)
- vilya (vilya)
- Hus1-like (Hus1-like)
